Gene list: hoxa9
Organism: Homo sapiens
Source: Harmonizome dataset GeneRIF Biological Term Annotations
Set type: biological term
Association: gene-biological term associations from literature-supported statements describing functions of genes
Measurement: association by literature curation
homeobox A9. In vertebrates, the genes encoding the class of transcription factors called homeobox genes are found in clusters named A, B, C, and D on four separate chromosomes. Expression of these proteins is spatially and temporally regulated during embryonic development. This gene is part of the A cluster on chromosome 7 and encodes a DNA-binding transcription factor which may regulate gene expression, morphogenesis, and differentiation. This gene is highly similar to the abdominal-B (Abd-B) gene of Drosophila. A specific translocation event which causes a fusion between this gene and the NUP98 gene has been associated with myeloid leukemogenesis. Read-through transcription exists between this gene and the upstream homeobox A10 (HOXA10) gene.[provided by RefSeq, Mar 2011] (NCBI Entrez Gene Database, 3205)

Genes (64):
ABL1, ALDH1A3, ALX1, BCR, BMI1, BRCA1, CDH3, CDKN2A, CDO1, CRABP1, CTNNB1, CTR9, CYBB, DOT1L, EOMES, EPHB4, GFI1, GMNN, H4C6, HMGB1, HOXA10, HOXA11, HOXA13, HOXA4, HOXA6,
HOXA7, HOXA9, HOXB5, HOXC13, ID2, ISL1, KAT6A, KMT2A, MEIS1, MIR126, MIR181A1, MIR181B1, MIR18A, MIR196B, NPBWR1, NSD1, NUP98, PAF1, PBX1, PBX3, PCDHGB6, PIM1, POU4F2, PRMT5, SALL4,
SCGB3A1, SELE, SHOX, SMAD4, SYMPK, TAC1, TFAP2A, THPO, TNF, TWIST1, VIM, VSX2, WNT1, ZNF154
